zona pellucida receptor complex
Homo sapiens, Harmonizome dataset GO Cellular Component Annotations

A multisubunit complex comprising the chaperonin-containing T-complex and several other components involved in mediating sperm-oocyte Interaction. (Gene Ontology, GO_0002199)

Link: http://amigo.geneontology.org/amigo/term/GO:0002199
Set type: cellular component
Association: gene-cellular component associations from curated gene annotations
Measurement: association by literature curation

Genes (11):
- CCT2 (chaperonin containing TCP1 subunit 2)
- CCT3 (chaperonin containing TCP1 subunit 3)
- CCT4 (chaperonin containing TCP1 subunit 4)
- CCT5 (chaperonin containing TCP1 subunit 5)
- CCT6A (chaperonin containing TCP1 subunit 6A)
- CCT7 (chaperonin containing TCP1 subunit 7)
- CCT8 (chaperonin containing TCP1 subunit 8)
- HSPA1L (heat shock protein family A (Hsp70) member 1 like)
- TCP1 (t-complex 1)
- ZPBP (zona pellucida binding protein)
- ZPBP2 (zona pellucida binding protein 2)
